Organism: Mus musculus
Source: CellMarker 2.0
Tissue: Lymph node
Condition: normal

Marker genes (4):
- Csf1r (colony stimulating factor 1 receptor): reported as Fms; experiment (PMID 32251437)
- Pdpn (podoplanin): experiment (PMID 32251437)
- Pecam1 (platelet/endothelial cell adhesion molecule 1): experiment (PMID 34675193)
- Prox1 (prospero homeobox 1): experiment (PMID 32251437)

Cell type: Endothelial cell, Lymph node
Cell Ontology: CL:0000115
Papers: Single-cell mapping reveals new markers and functions of Lymphatic endothelial cells in lymph nodes. PLoS biology 2020 (PMID 32251437) | Asthma-associated genetic variants induce IL33 differential expression through an enhancer-blocking regulatory region. Nature communications 2021 (PMID 34675193)
